# heme transport

Organism: Xenopus tropicalis
Source: Gene Ontology annotations
Aspect: biological process
Evidence codes: IBA biological aspect of ancestor; IEA electronic annotation

The directed movement of heme, any compound of iron complexed in a porphyrin (tetrapyrrole) ring, into, out of or within a cell, or between cells, by means of some agent such as a transporter or pore.

Genes annotated directly (1):
- slc48a1 (solute carrier family 48 (heme transporter), member 1): acts upstream of or within, IEA | involved in, IBA

Further genes annotated to more specific terms (3):
- abcb6 (ATP binding cassette subfamily B member 6 (LAN blood group))
- flvcr1 (FLVCR choline and heme transporter 1)
- flvcr2 (FLVCR choline and putative heme transporter 2)

Identifier: GO:0015886
Synonyms: haem transport
Parent terms: is a nitrogen compound transport; is a iron coordination entity transport
Child terms with annotated genes: heme transmembrane transport (1); heme export (2)
